TC-106
Homo sapiens, Enrichr library DepMap CRISPR GeneDependency CellLines 2023

Set type: genes whose CRISPR knockout reduces the fitness of a cancer cell line
Resource: https://depmap.org/

Genes (438):
HNRNPA3, YBX3, ZNF593, PTOV1, COA5, CERS2, TMEM216, RGP1, NPM3, CSH2, VPS45, SMIM7, NDUFS1, PPIH, VPS54, HEMK2, SCAF1, EPC1, WARS2, RSAD1, MRPS35, KRTAP5-1, ATP5MC1, SEPHS2, MORF4L1,
DRAP1, SINHCAF, SPATA31A7, FAM222B, PUM1, SMARCA4, UTP14A, IRS2, GRSF1, CORO6, NSMCE4A, TUBD1, BET1, CTDNEP1, SLC25A26, MDM2, PRCC, WDR59, MRPL40, NDUFS7, NGFR, ZNF658, MRPL14, ZNF559, POU5F1,
MSC, TNPO1, MRPL12, UQCR10, ZRANB2, DNAJA1, ETV6, COG5, CD2BP2, NDUFA2, MRPS17, PRORP, SMS, FURIN, ATXN10, ZW10, TRAPPC2L, KIAA1143, RRAGA, KRAS, SETDB1, STUB1, SAMD4B, TFAP4, STK40,
RNF168, CPAP, MTHFD1, AK2, COX4I1, UCHL5, FBXO42, MED25, POTEH, PTCD1, AGAP2, DOLK, MRPL24, UCN, PTAR1, MRPL50, KATNB1, INTS14, MRPS31, NDUFB11, CIP2A, PLEKHN1, EIF5AL1, RBM12, TRMT61A,
LST1, PSTK, RNF19A, CA5A, MINDY2, SRRM2, MATR3, MRPS6, EIF3L, SOS1, MDM4, RANBP1, SNRNP48, VPS53, EXOC7, ANXA8L1, LIG1, CACNB3, MRPS18B, CARNS1, TMSB10, GATB, DAP, APOC1, SVBP,
GMNN, METTL15, EPC2, DPY30, AARS2, VTI1B, TWNK, METTL17, NFKBIE, FGFR1OP2, TRMT10C, NDUFV2, TSFM, CCDC12, KAT7, HUS1, PPA2, CSDE1, NDUFB8, REXO2, MT1G, REV3L, TIPARP, C9orf78, EXOC4,
PGLS, RNF40, MRPL47, TYRO3, CANT1, PDE12, COX5B, PIK3CA, MCMBP, MRPL17, LRRC37B, STK3, UBE2J2, SMIM3, ATP5PF, RCC1L, OR4D2, IGF1R, ADAT3, SEPSECS, COA3, QRICH1, UBE2Z, MBTD1, H1-4,
COX10, GLRX3, DPH2, OST4, INHBE, UGCG, GAB1, TOX4, LSM14A, BRPF1, SLC6A6, HNRNPUL2, NUDT17, CNPY2, BCL2, FASTKD5, NRDC, HMGN1, OR6C6, RPUSD3, COXFA4L2, MARCHF5, USP18, ARPC2, CHTF8,
FARS2, GLI1, DDIT3, SIVA1, ATP5MG, FAM50A, AKIRIN1, COG4, ENPP7, NIPBL, MRM2, ASCC3, SLC25A51, YME1L1, ZMYM3, DCPS, CEP152, LRRC37A3, NXT1, TEFM, PARS2, RBIS, CAPRIN1, CNOT9, CEPT1,
XPNPEP3, EDC4, TIMMDC1, SPCS1, ERAL1, MRPS26, CRAMP1, MOG, RTRAF, POLR1G, MRPL23, C8orf33, ARF6, CEBPG, MRPL3, PRDM10, VOPP1, DROSHA, DDX1, TEDC2, ELMO2, THAP3, C19orf25, BARD1, FLII,
MIOS, VPS16, RER1, AKTIP, CPD, EIF4H, PRRC2A, HID1, THAP5, NDUFAF3, KIF18B, NR2C2AP, SLC38A2, PABIR1, PCNP, MARCHF9, C18ORF21, UNC50, CITED2, NDUFA10, WAC, TMEM80, CWC25, MRPS30, BCL2L2,
USP24, RBM5, NDUFA1, NASP, TPRKB, PI4KB, TUBE1, SLC39A10, CENPP, MRPS7, NDUFS2, MIMS1, IGF2BP1, MRPL15, CALCOCO2, LDLR, LACTB, NDUFB6, NSMCE1, SGPP1, EEFSEC, MZT2A, SMYD5, HSD17B10, PIAS4,
LIN54, UBE3D, RSPH9, RBM10, RTN4IP1, EGR2, OTUB1, CFDP1, ZNF688, NDUFA8, EPS8L1, NAA38, PDGFRB, SLC16A1, TAF13, RTTN, SLC4A7, MRPS9, NUTM2A, TEDC1, WDR48, CHTOP, MEN1, IMMT, RPUSD4,
TMT1A, TSLIG3B, METTL1, TRIM8, YPEL1, COX6C, IDH3A, MRPL2, YEATS2, GCN1, ATP13A1, ZC3H10, DICER1, SETD1B, RBM33, PPM1D, EIF5B, TXNRD1, ARPC5, KBTBD2, BMPR1A, OR4K1, ICE2, ISCA1, TBL1XR1,
JMJD6, ABHD16A, PIK3R4, PIN1, DNAJB12, NPB, MRPL28, CEP85, NSMCE2, PNKP, MRPS25, NDUFB5, SDHAF1, COA6, TRMT6, NFE2L3, NDUFA6, ASPSCR1, SLC7A1, NPEPPS, PTDSS1, PIAS1, UQCRB, GNG5, QRSL1,
EIF3K, UBE2V1, NDUFS3, TRAF4, IBA57, DEF8, MERTK, ELOF1, DNAJC2, KMT2B, USE1, BLTP2, SAP130, H3-3B, MYBL2, MRPL46, STAMBP, REST, SOWAHC, LLPH, TTYH2, GET1, CDC25A, HNRNPA2B1, CLK2,
EAF1, PDCL, FBXL6, FEM1B, THOC6, POU3F1, FAF2, CCDC6, PALB2, H2AC7, TAPT1, RARS2, LIG3, SSBP1, COA7, ZMYND8, PLEKHM1, OLA1, LAMTOR4, BRD2, LARP1, OR4N2, PSMG1, RFC1, H1-7,
DDX19A, STT3A, CNOT2, SUPT3H, MEAF6, RAB6A, MRPL51, ATP5MGL, PDCD6IP, NDE1, FOXRED1, UBR5, RIF1
